Gene list: PMC9637947-mmc3.xlsx-sign Down-Reg Tier I 75-Gene Name
Species: Homo sapiens
Database: Enrichr library Rummagene signatures
Study: PMC9637947
Set type: gene sets mined from supplementary tables of open-access papers
Resource: https://rummagene.com/

Labelled down (62):
AAK1, ABI2, AHSG, ATP2B1, BCKDHA, BIN1, CALD1, CSRP1, CTNNA1, DAG1, EEF1D, EPB41L3, EPRS1, FLNA, HACD3, HSPB6, IRF2BPL, KANK2, KANK3, KNG1, KRT8, LMNB2, MARCKS, MTFR1L, MYH10,
NDRG2, NEXN, OCIAD1, PALLD, PALM2AKAP2, PALM3, PDHA1, PDLIM2, PDLIM4, PDPK1, PDPK2P, PDZK1IP1, PEBP1, PGM2, PKP4, PLEKHA6, PLEKHG3, PRKAR2A, RAP1GAP, S100A13, SERPINC1, SLC4A4, SLC9A1, SPTBN1, SRSF1,
SYNPO, SYNPO2, TCEAL3, TCEAL5, TGFB1I1, TJP1, TLN1, TNS1, TPI1, TTC7B, VCL, ZNF185
